Kinase: MAP3K7 (mitogen-activated protein kinase kinase kinase 7)
Species: Homo sapiens
Database: KEA3, PhosphoNetworks.rawKSI library
Content: substrates found on protein microarrays (PhosphoNetworks)

Substrates (151):
ABI2, ACTL6B, ACVR2B, AGFG2, ANKS1A, APBB1, ASAP3, ASCC1, ATF6, BCL3, BFAR, C19orf25, CBFA2T2, CC2D1A, CD99L2, CHEK2, CKM, CLK1, CLK3, CPTP, CRIP2, CSDC2, CSDE1, CSNK1G2, CSRP1,
CSRP3, CSTF2T, CTTN, DAXX, DDX4, EIF1AD, EIF4A2, EIF4A3, EIF4B, EIF4H, ERCC6L, ETFB, EXOSC1, EXOSC3, FBXO3, FGR, FUBP1, FYN, GPBP1L1, HAGH, IL17B, KCNIP2, KHDC4, KHDRBS2, LAS1L,
LIG1, LRRFIP1, MAGEA6, MAGEB6, MAP2K2, MCM2, MDFI, MDM4, MEIS2, METTL3, MIS18BP1, MLX, MRPL10, MRPL55, MTA1, MTCP1, MYF6, MYRF, NAP1L1, NCOA4, NECAB1, NELFA, NFATC4, NMRAL1, NOC2L,
NSUN3, NUP133, OTUD7B, PAGE4, PDLIM5, PDS5A, PHAX, PHKG2, PIK3C3, PIM1, PINX1, PITX1, PLCD4, PLG, POP7, PPIE, PPP1R13L, PQBP1, PRKACB, PRKAR1A, PRKCD, PSPC1, R3HDM2, RAG2, RAP1A,
RBM17, RIPK3, RNF114, RPA2, RPS6KA2, RUNX1T1, RUVBL2, RXRA, RXRG, SARS1, SFMBT1, SLC4A1AP, SNRNP70, SPAG7, SRA1, SRSF4, SRXN1, SSBP3, SSBP4, SSX2, SUMO4, TBC1D22A, TBX20, TDP2, TERF2IP,
TRIM24, TRIM26, TRIM28, TRIP10, TSC22D4, UBE2L3, UBE2N, UBXN1, UHMK1, WDR45B, WWP1, XPA, XRCC4, ZAP70, ZCCHC8, ZHX1, ZHX3, ZKSCAN3, ZNF223, ZNF263, ZNF428, ZNF606, ZNF765, ZNF784, ZSCAN18,
ZYX
